# CTD-2017D11.1

Organism: Homo sapiens
Source: miEAA, NPInter precursor

microRNAs (2):
hsa-mir-421, hsa-mir-411
